GO term: protein K6-linked deubiquitination
Species: Sus scrofa
Database: Gene Ontology annotations
Description: A protein deubiquitination process in which a K6-linked ubiquitin chain, i.e. a polymer of ubiquitin formed by linkages between lysine residues at position 6 of the ubiquitin monomers, is removed from a protein.
Identifier: GO:0044313
Parent terms: is a protein deubiquitination
Aspect: biological process
Evidence codes: IEA electronic annotation

Genes annotated directly (2):
- OTUD3 (OTU deubiquitinase 3): involved in, IEA
- USP30 (ubiquitin specific peptidase 30): involved in, IEA
